# tumor necrosis factor receptor superfamily complex

Organism: Canis lupus familiaris
Source: Gene Ontology annotations
Aspect: cellular component
Evidence codes: IEA electronic annotation

A receptor complex that contains one or more members of the tumor necrosis factor (TNF) receptor superfamily.

Genes annotated directly: part of, IEA (4):
LTBR, TNFSF14, TRADD, TRAF2

Identifier: GO:0002947
Parent terms: is a signaling receptor complex
